Gene list: Honokiol TTD 00008450
Species: Homo sapiens
Database: Enrichr library DSigDB
Set type: genes related to a drug: targets, kinase assay hits, perturbation signatures and literature links
Resource: http://tanlab.ucdenver.edu/DSigDB/DSigDBv1.0/

Genes (11):
ALOX5, ATXN2, CACNA1H, CNR2, GAA, GFER, KCNK9, PTGS1, RXRA, SLC5A7, TDP1
